Disease: Parkinson's disease 17
Species: Rattus norvegicus
Database: Alliance of Genome Resources disease annotations
Description: A late-onset Parkinson disease that has material basis in heterozygous mutation in the VPS35 gene on chromosome 16q13.
Identifier: DOID:0060897
Synonyms: autosomal dominant Parkinson disease 17; PARK17; Parkinson disease 17; VPS35-RELATED CONDITION
Parent terms: is a autosomal dominant disease; is a late onset Parkinson's disease
Evidence codes: IEA electronic annotation

Associated genes (1):
- Vps35 (VPS35 retromer complex component): implicated via orthology, IEA based on VPS35 (Hsa), Vps35 (Mmu)
